Disease: Elliptocytosis found
Species: Homo sapiens
Database: DisGeNET, curated associations
UMLS: C0427480
Class: Finding

Associated genes (4):
- EPB41 (erythrocyte membrane protein band 4.1): score 0.40; GENOMICS_ENGLAND; 2 papers
- SLC4A1 (solute carrier family 4 member 1 (Diego blood group)): score 0.40; GENOMICS_ENGLAND; 1 papers
- SPTB (spectrin beta, erythrocytic): score 0.40; GENOMICS_ENGLAND; 2 papers
- EPB42 (erythrocyte membrane protein band 4.2): score 0.30; GENOMICS_ENGLAND; 2 papers
